Organism: Mus musculus
Source: CellMarker 2.0
Tissue: Kidney
Condition: normal

Marker genes (11):
- Calb1 (calbindin 1): experiment (PMID 33176333)
- Slc22a6 (solute carrier family 22 (organic anion transporter), member 6): experiment (PMID 33176333)
- Nabp1 (nucleic acid binding protein 1): experiment (PMID 35383123)
- Umod (uromodulin): experiment (PMID 33176333)
- Mcmdc2 (minichromosome maintenance domain containing 2): experiment (PMID 35383123)
- Nos1 (nitric oxide synthase 1, neuronal): experiment (PMID 33176333)
- Upk3b (uroplakin 3B): experiment (PMID 33176333)
- Slc4a1 (solute carrier family 4 (anion exchanger), member 1): experiment (PMID 33176333)
- Prune2 (prune homolog 2): experiment (PMID 33176333)
- Epcam (epithelial cell adhesion molecule): experiment (PMID 34001902)
- Wt1 (WT1 transcription factor): experiment (PMID 33176333)

Cell type: Epithelial cell, Kidney
Cell Ontology: CL:0000066
Papers: Structure-Dependent Biodistribution of Liposomal Spherical Nucleic Acids. ACS nano 2020 (PMID 31951368) | Decoding myofibroblast origins in human kidney fibrosis. Nature 2020 (PMID 33176333) | Microfluidic platform accelerates tissue processing into single cell for molecular analysis and primary culture models. Nature communications 2021 (PMID 34001902) | Single-Cell Chromatin and Gene-Regulatory Dynamics of Mouse Nephron Progenitors. Journal of the American Society of Nephrology : JASN 2022 (PMID 35383123)
